# transforming growth factor beta receptor activity, type II

Organism: Gallus gallus
Source: Gene Ontology annotations
Aspect: molecular function
Evidence codes: IEA electronic annotation

Combining with transforming growth factor beta to initiate a change in cell activity; upon ligand binding, binds to and catalyzes the phosphorylation of a type I TGF-beta receptor.

Genes annotated directly (3):
- A0A8V0ZRX3: enables, IEA
- TGFBR2 (transforming growth factor beta receptor 2): enables, IEA
- TGFBR2L (transforming growth factor beta receptor 2 like): enables, IEA

Identifier: GO:0005026
Synonyms: type II TGF-beta receptor activity; type II TGFbeta receptor activity; type II transforming growth factor beta receptor activity
Parent terms: is a transforming growth factor beta receptor activity
